Organism: Drosophila melanogaster
Source: Alliance of Genome Resources disease annotations
Evidence codes: IEA electronic annotation

Associated genes (1):
- p53 (p53): implicated via orthology, IEA based on TP53 (Hsa), Trp53 (Mmu)

Disease: Li-Fraumeni syndrome 1
A Li-Fraumeni syndrome that has material basis in heterozygous mutation in the TP53 gene on chromosome 17p13.1.
Identifier: DOID:0111503
Synonyms: LFS1
Parent terms: is a Li-Fraumeni syndrome
